innervation
Sus scrofa, Gene Ontology annotations

The process in which a nerve invades a tissue and makes functional synaptic connection within the tissue.

Identifier: GO:0060384
Parent terms: is a multicellular organismal process; part of nerve development
Child terms with annotated genes: axonogenesis involved in innervation (7); synapse assembly involved in innervation (1)
Aspect: biological process
Evidence codes: IEA electronic annotation

Genes annotated directly: involved in, IEA (6):
GABRA5, GABRB3, ISL1, PRKCG, SULF1, SULF2

Further genes annotated to more specific terms (8):
NPTX1 NRP1 FBXO45 NTRK1 NPR2 EDN1 ECE1 EDNRA
